purine ribonucleoside monophosphate biosynthetic process
Canis lupus familiaris, Gene Ontology annotations

The chemical reactions and pathways resulting in the formation of purine ribonucleoside monophosphate, a compound consisting of a purine base linked to a ribose sugar esterified with phosphate on the sugar.

Identifier: GO:0009168
Synonyms: purine ribonucleoside monophosphate anabolism; purine ribonucleoside monophosphate biosynthesis; purine ribonucleoside monophosphate formation; purine ribonucleoside monophosphate synthesis
Parent terms: is a purine nucleoside monophosphate biosynthetic process; is a ribonucleoside monophosphate biosynthetic process; is a purine ribonucleoside monophosphate metabolic process
Child terms with annotated genes: AMP biosynthetic process (11); GMP biosynthetic process (12); IMP biosynthetic process (14); XMP biosynthetic process (6)
Aspect: biological process
Evidence codes: IEA electronic annotation

Genes annotated directly: involved in, IEA (4):
- AMPD1 (adenosine monophosphate deaminase 1)
- AMPD2 (adenosine monophosphate deaminase 2)
- ADA (adenosine deaminase)
- AMPD3 (adenosine monophosphate deaminase 3)

Further genes annotated to more specific terms (18):
IMPDH1, PRTFDC1, ADSL, PFAS, ATIC, GART, PAICS, NUDT2, IMPDH2, APRT, A0A8I3NBQ2, ADSS1, PPAT, A0A8I3NB76, HPRT1, ADK, ADSS2, GMPS
